# MOGAT3

Organism: Homo sapiens
Source: miEAA, miRTarBase mature

microRNAs (17):
- hsa-miR-122-5p
- hsa-miR-1267
- hsa-miR-1307-3p
- hsa-miR-143-5p
- hsa-miR-3650
- hsa-miR-367-5p
- hsa-miR-3689d
- hsa-miR-4423-5p
- hsa-miR-4463
- hsa-miR-4494
- hsa-miR-4638-5p
- hsa-miR-4695-3p
- hsa-miR-504-3p
- hsa-miR-5698
- hsa-miR-6499-3p
- hsa-miR-6501-5p
- hsa-miR-744-3p
